Organism: Homo sapiens
Source: Harmonizome dataset GeneRIF Biological Term Annotations
Set type: biological term
Association: gene-biological term associations from literature-supported statements describing functions of genes
Measurement: association by literature curation

Genes (154):
ABCC1, ABCF1, ACTA1, ADIPOQ, ADIPOR1, AIRIM, ANP32B, APOE, AQP4, ATF4, ATM, AUTS2, BIRC5, BRF1, BTRC, CASP8, CAT, CCAR2, CCNH, CD83, CDC25A, CDC25B, CDC25C, CDK5R1, CDK7,
CDKN1A, CDKN1B, CFLAR, CFTR, CHEK1, CHMP2B, CHMP3, CLIP1, CSNK1A1, CSNK2A1, CSNK2A2, CSNK2B, CTNNB1, DDIT3, DEK, DUSP1, DYRK1A, DZIP1, E2F1, EEF1D, EIF2A, EIF5, F2R, FAF1, FAS,
FGF1, FOXM1, FOXO3, GPI, GSK3B, HAMP, HDAC1, HDAC2, HDAC6, HIRIP3, HSF1, HSP90AA1, HSPA1A, IKZF1, IL16, IL1B, IL6, IPMK, KIF5C, MAF1, MAPK1, MAPK3, MDM2, MMP1, MMP3,
MNAT1, MTOR, MYB, NCOR2, NGFR, NKX3-1, NOLC1, NRP1, PAK1, PAWR, PCNA, PDCD5, PDCL, PIM1, PIN1, PLAUR, PLD2, PLK1, PLK2, PML, POLR1B, PPP2R5A, PRKACA, PRKDC, PROC,
PROS1, PTEN, PTPA, RAD1, REL, RIGI, RNF7, RP1, RPS6KA2, RPS6KA4, RPS6KA5, RRN3, RTN4, SEC31A, SEC62, SEC63, SEPTIN2, SIRT1, SLC39A7, SLC3A2, SLC9A3, SMG1, SNAI1, SNAPC1, SNAPC4,
SNCA, SP1, SP3, SPEN, SSB, SSRP1, STAT1, STAT3, SUGT1, TAF1, TELO2, TFAP2A, TGFB1, TNF, TNFAIP1, TNFSF10, TOP1, TOP2A, TP53, TSPY1, TTI1, TWIST1, UBE2R2, VHL, VPS4B,
VTN, WEE1, XRCC1, ZFP36

Gene set: ck2
